lipopolysaccharide catabolic process
Dictyostelium discoideum, Gene Ontology annotations

The chemical reactions and pathways resulting in the breakdown of lipopolysaccharides, any of a group of related, structurally complex components of the outer membrane of Gram-negative bacteria.

Identifier: GO:0009104
Synonyms: lipopolysaccharide breakdown; lipopolysaccharide catabolism; lipopolysaccharide degradation; LPS catabolic process
Parent terms: is a lipopolysaccharide metabolic process; is a macromolecule catabolic process; is a lipid catabolic process; is a carbohydrate derivative catabolic process
Aspect: biological process
Evidence codes: IBA biological aspect of ancestor

Genes annotated directly (1):
- DDB_G0272785 (hypothetical protein): involved in, IBA
